Decreased Memory-Marker CD4-positive NK T Cell Number (MP:0013522)
Mus musculus, Enrichr library KOMP2 Mouse Phenotypes 2022

Set type: genes associated with a phenotype
Resource: https://www.mousephenotype.org/

Genes (10):
Amelx, Arhgef1, Cd38, Clpp, Cog6, Gmds, Gpr83, Sik3, Tmem150b, Ubd
